Organism: Homo sapiens
Source: DSigDB
Evidence: ChEMBL activity

Targets (4):
- CYP1A2 (cytochrome P450 family 1 subfamily A member 2)
- CYP2C19 (cytochrome P450 family 2 subfamily C member 19)
- CYP2C9 (cytochrome P450 family 2 subfamily C member 9)
- CYP3A4 (cytochrome P450 family 3 subfamily A member 4)

Compound: butorphanol
